Organism: Homo sapiens
Source: ChEA3 tissue library, innate immunity
Content: genes co-expressed with the factor in samples of this tissue

Co-expressed genes (300):
EIF4B, PHF3, NR2C2, TTBK2, ZNF148, ZYG11B, HERC1, TAF1, HIPK1, AKAP9, TBL1XR1, TASOR, HP1BP3, KIAA1143, SLC25A36, SETD2, CCDC14, ZMYM4, MAN1A2, ZC3H6, CAPN7, RAB11FIP2, MBTD1, AGTPBP1, ALMS1,
PCMTD2, HERC2, TAOK1, TOP2B, USP34, NF1, CSDE1, RPRD1A, TPR, IMPACT, DDX17, SMARCA2, BLTP1, UBN2, ZNF292, DCAF17, AGO1, C2CD5, RSBN1, MIB1, ANKRD26, PUM2, ZKSCAN1, AKAP11, ZFP14,
NKTR, ZMYM2, BRD10, PHC3, KAT6B, CLASP1, FBXW2, EIF4G3, HACE1, LRRC58, PJA2, ZNF558, TRIM44, BOD1L1, UBXN7, GOLGB1, GPSM2, ZNF638, PANK3, FAM199X, ALG10B, ZNF770, DDX6, QSER1, CEP97,
ATRX, UBE3A, TM9SF3, MINDY2, R3HDM2, DPY19L4, NSD3, LRRC37BP1, AGO3, TMEM106B, ZC3H14, SBF2, PPP2R5E, PHF20L1, KDM3B, DPY19L3, BPNT2, SMC5, CNOT6, SNAPC3, TMEM170B, SMAD5, KMT2A, CREBZF, SPAST,
FER, MXI1, USP48, PCMTD1, HLTF, TCF20, APC, KDM3A, PNISR, PDS5B, SOCS7, ZNF445, PEX1, LIX1L, NUDT3, MRTFB, ZFP90, RFX7, CUL4B, SLC35E2B, XPOT, CEP57, RCOR3, STAU2, ARPP19,
RNF20, MYO9A, GPAM, MARCHF6, LNPK, SACS, KMT2C, PCNX4, FAM117B, CFAP97, TNKS, DDHD2, RBM33, ANKRD12, NSD2, KTN1, TOMM20, TCF12, SCAI, TTC3, RANBP6, ZRANB1, APPL1, CDKN1B, ARHGAP35,
ERBIN, CANX, NSD1, CLCN3, DHX40, PABPC1, DIPK2A, PARG, ZHX3, ZNF12, ZNF74, NXPE3, SERINC3, ZNF664, ARFGEF1, G3BP2, ZBTB18, MATR3, TTC17, NUCKS1, ARHGAP32, CEP290, TNRC6B, SLC39A10, HOOK3,
TTC14, BBX, KIAA1958, SLF2, IRF2BP2, COPG2, INTS3, GSK3B, PHF14, SLC12A2, CKAP5, HERC2P2, MTR, USP9X, ARID1B, TMCC1, POU2F1, CPLANE1, CHD6, ALKBH8, ATM, CDK19, FBXO45, KLHDC2, PRRC2B,
PIP4K2B, KIF5B, DOCK7, SCRN3, SMARCC2, MYCBP2, PDCD4, ZNF354C, EGLN1, VMA21, SMC3, SCAMP1, SMARCC1, PTPN11, UBXN2B, BBS2, UBR3, ACACA, PREPL, ZFP30, CLASP2, ROCK2, AGO4, YLPM1, OGA,
CMTM4, SLC30A9, SET, PDIK1L, ATP2B4, MSL1, GOLM2, SETD5, CLPX, HACD3, ARHGEF9, TMEM245, PPP4R3B, SEPTIN7, WDR27, MTX3, MLLT10, EIF4EBP2, USP49, HELZ, CASD1, TMOD3, PSIP1, ZMYND11, ANKRD17,
ZBTB37, SPIN1, EXOC5, ZC3H11A, MTCL2, IREB2, RCBTB1, GAB1, LANCL1, IPMK, IPO9, NONO, RFC1, SERBP1, TMTC4, LGR4, GNAQ, KLF12, ERC1, TP53BP1, KAT6A, FOXK1, DYNC2I1, USP47, ADAM22,
CASC3, TMX4, HECTD4, TMOD2, QKI, CBFA2T2, ABCD3, ZNF605, ZMYM3, NAP1L1, ZNF644, TNRC6A, UBE4B, PCBP2, ADD1, ZNF25, ZC3H13, SEPTIN2, LDLRAD4, EXD2, AP2B1, PRKAR1A, ADGRA3, HNRNPU, SYNJ2BP

Transcription factor: ZBTB44 (zinc finger and BTB domain containing 44)
